GO term: D-aminoacyl-tRNA deacylase activity
Species: Homo sapiens
Database: Gene Ontology annotations
Description: Catalysis of the reaction: a D-aminoacyl-tRNA + H2O = a D-alpha-amino acid + a tRNA + H+.  Removal of a D-amino acid from a charged tRNA.
Identifier: GO:0051499
Parent terms: is a aminoacyl-tRNA deacylase activity
Child terms with annotated genes: D-tyrosyl-tRNA(Tyr) deacylase activity (2)
Aspect: molecular function
Evidence codes: EXP inferred from experiment; IEA electronic annotation; ISS sequence or structural similarity

Genes annotated directly (2):
- DTD2 (D-aminoacyl-tRNA deacylase 2): enables, EXP PMID:29410408; IEA
- DTD1 (D-aminoacyl-tRNA deacylase 1): enables, IEA; ISS
